Organism: Homo sapiens
Source: Harmonizome dataset DisGeNET Gene-Disease Associations
Set type: disease
Association: gene-disease associations curated from genetic association studies
Measurement: genetic association by data aggregation from genome-wide association and other genetic association studies

Genes (25):
- NOTCH3 (notch receptor 3)
- ACE2 (angiotensin converting enzyme 2)
- CCL11 (C-C motif chemokine ligand 11)
- IFNB1 (interferon beta 1)
- MMP2 (matrix metallopeptidase 2)
- COL4A2 (collagen type IV alpha 2 chain)
- MMRN1 (multimerin 1)
- COL4A1 (collagen type IV alpha 1 chain)
- MPO (myeloperoxidase)
- TEK (TEK receptor tyrosine kinase)
- PLAT (plasminogen activator, tissue type)
- NOS3 (nitric oxide synthase 3)
- HP (haptoglobin)
- IL6 (interleukin 6)
- PLG (plasminogen)
- MTHFR (methylenetetrahydrofolate reductase)
- IL1B (interleukin 1 beta)
- POU2F3 (POU class 2 homeobox 3)
- CST3 (cystatin C)
- IL1A (interleukin 1 alpha)
- ACE (angiotensin I converting enzyme)
- TFPI (tissue factor pathway inhibitor)
- PCSK9 (proprotein convertase subtilisin/kexin type 9)
- TREX1 (three prime repair exonuclease 1)
- KALRN (kalirin RhoGEF kinase)

Set: Stroke
A sudden, nonconvulsive loss of neurologic function due to an ischemic or hemorrhagic intracranial vascular event. In general, cerebrovascular accidents are classified by anatomic location in the brain, vascular distribution, etiology, age of the affected individual, and hemorrhagic vs. nonhemorrhagic nature. (From Adams et al., Principles of Neurology, 6th ed, pp777-810). A group of pathological conditions characterized by sudden, non-convulsive loss of neurological function due to BRAIN ISCHEMIA or INTRACRANIAL HEMORRHAGES. Stroke is classified by the type of tissue NECROSIS, such as the anatomic location, vasculature involved, etiology, age of the affected individual, and hemorrhagic vs. non-hemorrhagic nature. (From Adams et al., Principles of Neurology, 6th ed, pp777-810)|A sudden, nonconvulsive loss of neurologic function due to an ischemic or hemorrhagic intracranial vascular event. In general, cerebrovascular accidents are classified by anatomic location in the brain, vascular distribution, etiology, age of the affected individual, and hemorrhagic vs. nonhemorrhagic nature (MeSH).|A sudden loss of neurological function secondary to hemorrhage or ischemia in the brain parenchyma due to a vascular event.|Tissue NECROSIS in any area of the brain, including the CEREBRAL HEMISPHERES, the CEREBELLUM, and the BRAIN STEM. Brain infarction is the result of a cascade of events initiated by inadequate blood flow through the brain that is followed by HYPOXIA and HYPOGLYCEMIA in brain tissue. Damage may be temporary, permanent, selective or pan-necrosis. (Experimental Factor Ontology, EFO_0000712)
Link: https://www.disgenet.org/browser/0/1/0/C1857287
